Gene class: Carnitine biosynthesis
Species: Homo sapiens
Database: Human Protein Atlas

Genes (2):
- BBOX1 (gamma-butyrobetaine hydroxylase 1)
- TMLHE (trimethyllysine hydroxylase, epsilon)
